familial hypertryptophanemia
Mus musculus, Alliance of Genome Resources disease annotations

An amino acid metabolic disorder characterized by elevated urine and plasma tryptophan levels that has material basis in homozygous or compound heterozygous mutation in the TDO2 gene on chromosome 4q32.1.

Identifier: DOID:0111703
Synonyms: Hypertryptophanemia; HYPTRP
Parent terms: is a autosomal recessive disease; is a amino acid metabolic disorder
Evidence codes: IEA electronic annotation

Associated genes (1):
- Tdo2 (tryptophan 2,3-dioxygenase): implicated via orthology, IEA based on TDO2 (Hsa)
